protein kinase C binding (GO:0005080)
Rattus norvegicus, miEAA, GO Annotations indirect mature

microRNAs (3):
- rno-miR-139-5p
- rno-miR-29a-3p
- rno-miR-30a-5p
